Compounds and their targets, Probes & Drugs
Organism: Homo sapiens
Each line gives the genes, then the name.

GPR55 (agonist) -> PD042831
GPR55 (agonist) -> T1117
GPR55 (agonist) -> Chgb (511-532)
GPR55 (agonist; biochemical pActivity 5.51) -> MANSC (415-431)
GPR55 (agonist; biochemical pActivity 5.69) -> SPAG11B (61-103)
GPR55 (agonist; biochemical pActivity 5.71; cellular pActivity 8.7); GPR18 (agonist; biochemical pActivity 6.08) -> abnormal cannabidiol
GPR55 (agonist; biochemical pActivity 6.4); GPR119 (agonist; biochemical pActivity 5.2); TRPV2 (activator) -> lysophosphatidylinositol
GPR55 (agonist; biochemical pActivity 6.65) -> MSMB (91-114)
GPR55 (agonist; biochemical pActivity 6.74) -> CLUL1 (52-77)
GPR55 (agonist; biochemical pActivity 6.77; cellular pActivity 6.8) -> CID1172084
GPR55 (agonist; biochemical pActivity 8.17); SLC6A9 (cellular pActivity 5.0) -> GSK575594A
GPR55 (agonist; biochemical pActivity 8.19); SLC6A9 (cellular pActivity 7.7) -> GSK494581A
GPR55 (antagonist; biochemical pActivity 7.3); NS1 (biochemical pActivity 4.85); M1AAP (biochemical pActivity 4.44) -> CID 16020046
GPR55 (biochemical pActivity 5.03); CNR1 (biochemical pActivity 5.52) -> ML192 Analog
GPR55 (biochemical pActivity 5.39); CNR2 (biochemical pActivity 5.88) -> PD228750
GPR55 (biochemical pActivity 5.47) -> PD230529
GPR55 (biochemical pActivity 5.67) -> ML191
GPR55 (biochemical pActivity 5.8); PRNP (cellular pActivity 5.26) -> ML186 Analog
GPR55 (biochemical pActivity 5.82) -> ML184 Analog
GPR55 (biochemical pActivity 5.86) -> ML186 Analog
GPR55 (biochemical pActivity 6.14; cellular pActivity 6.19); CNR1 (biochemical pActivity 5.02) -> ML191 Analog
GPR55 (biochemical pActivity 6.17); MAPT (biochemical pActivity 5.25); ALDH1A1 (biochemical pActivity 4.85) -> ML184 Analog
GPR55 (biochemical pActivity 6.18) -> ML185
GPR55 (biochemical pActivity 6.25); HTT (biochemical pActivity 5.1); GPR35 (biochemical pActivity 5.12) -> BHPI
GPR55 (biochemical pActivity 6.39) -> ML186 Analog
GPR55 (biochemical pActivity 6.85; cellular pActivity 6.87); GPR52 (cellular pActivity 6.85) -> FTBMT
GPR55 (biochemical pActivity 7.19) -> ML185 Analog
GPR55 (cellular pActivity 4.66); GPR35 (cellular pActivity 5.85) -> PSB-13253
GPR55 (cellular pActivity 6.17) -> PD242740
GPR55 (cellular pActivity 6.88) -> GPR55 agonist 4
GPR55 (cellular pActivity 8.91) -> GPR55 agonist 3
GPR55 (inverse agonist; biochemical pActivity 8.3) -> CP55,244
GPR55 (inverse agonist; cellular pActivity 5.57) -> PD098068
GPR6 (cellular pActivity 10.47) -> PD120840
GPR6 (inverse agonist; biochemical pActivity 7.1; cellular pActivity 7.1) -> example 31 [WO2018183145]
GPR6 (inverse agonist; biochemical pActivity 8.7) -> PD198933
GPR61 (inverse agonist; biochemical pActivity 8.0) -> GPR61 Inverse agonist 1
GPR61 (inverse agonist; biochemical pActivity 8.4) -> GPR61 inverse agonist 23
GPR61 (inverse agonist; biochemical pActivity 8.94) -> GPR61 inverse agonist 15
GPR63 (agonist; biochemical pActivity 6.3) -> dioleoylphosphatidic acid
